Organism: Homo sapiens
Source: CellMarker 2.0
Tissue: Liver
Condition: Hepatocellular Carcinoma

Marker genes (4):
- TIGIT (T cell immunoreceptor with Ig and ITIM domains): review (PMID 35304295)
- PDCD1 (programmed cell death 1): reported as PD-1; review (PMID 35304295)
- CXCL13 (C-X-C motif chemokine ligand 13): review (PMID 35304295)
- CTLA4 (cytotoxic T-lymphocyte associated protein 4): review (PMID 35304295)

Cell type: Exhausted CD4+ T cell, Liver, Hepatocellular Carcinoma
Cell Ontology: CL:0000624
Papers: Understanding initiation and progression of hepatocellular carcinoma through single cell sequencing. Biochimica et biophysica acta. Reviews on cancer 2022 (PMID 35304295)
